Herrmann syndrome
Homo sapiens, Enrichr library Rare Diseases AutoRIF Gene Lists

Set type: genes associated with a disease
Resource: https://amp.pharm.mssm.edu/geneshot/

Genes (152):
ABCC6, ACE, ACR, ACTB, ADO, AIRE, AKT1, ANG, APC, APCS, ARC, ASPM, ATP7A, BAD, BAX, BAZ1A, BCR, BID, BMP2, BMPR1A, BMPR2, C3, C6, CA2, CAD,
CALCA, CASP3, CBS, CCL5, CD14, CD36, CD4, CD40, CD5, CD63, CD74, CD80, CDC42, CEL, CIT, CRH, CRP, CRPPA, CSF3R, CST3, CTRL, CXCR4, CYBB, DAG1, DBP,
DCN, DOK7, DRD2, EPO, F2, F3, FABP2, FAN1, FANCD2, FANCI, FAS, FAU, FGF2, FIP1L1, FKRP, FOXM1, FRY, GAL, GFAP, GFPT1, GIP, GPT, HBA1, HCN4, HP,
IDS, IGF1, IGF1R, IGFBP3, IL10, IL18, IL6, INS, ITCH, KCNK5, KIT, KY, LBP, LETM1, LGALS1, LGALS2, LGALS3, LGALS4, LGI1, LMNA, LMNB2, MARCO, ME3, MID1, MOS,
MPI, MTM1, MTOR, MUS81, MYH9, NBN, NGF, NODAL, NPS, NR1I3, NUCLEOLIN, OTC, PDGFRA, PDGFRB, PENK, PER2, PGD, PML, POLE, POMC, PRKN, PTH, PTHLH, PTS, PVR,
RET, RHO, RNASE3, SAMHD1, SARS1, SCD, SFN, SIGLEC8, SIL1, SLC22A2, SLC27A5, SLC2A1, SLC2A3, SLC2A8, SLC6A4, SLC9A6, SRPX, STK11, STS, SYT2, THBS1, TLE5, TNF, TNFSF8, TP53,
TRH, UGT1A1
